Organism: Xenopus laevis
Source: Alliance of Genome Resources disease annotations
Evidence codes: IEA electronic annotation

Associated genes (1):
- kcne2.L (potassium channel, voltage gated subfamily E regulatory beta subunit 2 L homeolog): implicated via orthology, IEA based on KCNE2 (Hsa)

Disease: long QT syndrome 6
A long QT interval syndrome that has material basis in dominant inheritance of mutation in the KCNE2 gene on chromosome 21q22.11.
Identifier: DOID:0110648
Synonyms: LQT6
Parent terms: is a autosomal dominant disease; is a digenic disease; is a long QT syndrome
